GO term: calcium- and calmodulin-responsive adenylate cyclase activity
Species: Rattus norvegicus
Database: Gene Ontology annotations
Description: Catalysis of the reaction: ATP = 3',5'-cyclic AMP + diphosphate, stimulated by calcium-bound calmodulin.
Identifier: GO:0008294
Synonyms: calcium- and calmodulin-responsive adenylyl cyclase activity; calcium/calmodulin-responsive adenylate cyclase activity
Parent terms: is a adenylate cyclase activity
Aspect: molecular function
Evidence codes: IDA direct assay; IEA electronic annotation; ISO sequence orthology

Genes annotated directly (5):
- Adcy5 (adenylate cyclase 5): enables, IDA PMID:10894801; IEA
- Adcy3 (adenylate cyclase 3): enables, IDA PMID:12711600
- Adcy8 (adenylate cyclase 8): enables, IDA PMID:11856299; IDA PMID:13680124; IDA PMID:19158400; IDA PMID:8163524; 3 more
- Adcy6 (adenylate cyclase 6): enables, IDA PMID:10894801; IEA; ISO
- Adcy1 (adenylate cyclase 1): enables, IDA PMID:14985420; IEA
